# Paget disease of bone 5

Organism: Homo sapiens
Source: Alliance of Genome Resources disease annotations
Evidence codes: IAGP association of genotype and phenotype

A Paget's disease of bone that is characterized by short stature, progressive long bone deformities, fractures, vertebral collapse, skull enlargement, and hyperostosis with progressive deafness and that has material basis in osteoprotegerin deficiency caused by homozygous or compound heterozygous mutation in the TNFRSF11B gene on chromosome 8q24.

Associated genes (1):
- TNFRSF11B (TNF receptor superfamily member 11b): implicated, IAGP

Identifier: DOID:0081368
Synonyms: chronic congenital idiopathic hyperphosphatasemia; familial idiopathic hyperphosphatasemia; familial idiopathic hyperphosphatasia; familial osteoectasia; hereditary hyperphosphatasia; hyperostosis corticalis deformans juvenilis
Parent terms: is a autosomal recessive disease; is a Paget disease of bone
